Gene list: transforming growth factor beta receptor signaling pathway (GO:0007179)
Species: Caenorhabditis elegans
Database: WormEnrichr library GO Biological Process 2018
Set type: genes annotated to a Gene Ontology biological process

Genes (20):
sma-10 cgt-3 obr-3 sma-6 daf-4 daf-1 drag-1 mab-31 daf-5 sma-9 daf-7 tsp-21 lon-1 kin-29 tsp-12 unc-40 dbl-1 lon-2 sma-3 tsp-14
